# positive regulation of pattern recognition receptor signaling pathway

Organism: Sus scrofa
Source: Gene Ontology annotations
Aspect: biological process
Evidence codes: IBA biological aspect of ancestor; IEA electronic annotation

Any process that decreases the rate, frequency or extent of a pattern recognition receptor signaling pathway.

Genes annotated directly (1):
- ZDHHC5 (zinc finger DHHC-type palmitoyltransferase 5): involved in, IBA; IEA

Further genes annotated to more specific terms (66):
USP50 TIRAP GBP5 CYBA PUM1 OR6A2 TLR6 USP15 SLC15A4 LATS1 LATS2 RTN4 TRIM15 WDFY1 PPP2CA TLR7 F2RL1 MYD88 ZDHHC9 PIKFYVE NR1H3 SYK KAT2A TASL TLR4
MARCHF5 PTPN22 TLR1 ADCY7 TLR9 ZDHHC1 MARK4 CCDC134 NAGK P2RX7 DHX33 DHX35 TRIM3 KCNK6 TRIM69 MAVS LRCH4 HERC5 MSR1 NEK7 RNF39 DDX60 CASR DHX58 MUL1
TLR8 ZC3HAV1 ZDHHC3 LBP SLC15A3 HMGB1 BRCC3 TRIM10 BTK PJA2 RSAD2 DDX3X ZCCHC3 IFI35 MFHAS1 PUM2

Identifier: GO:0062208
Parent terms: is a positive regulation of signal transduction; is a positive regulation of innate immune response; is a regulation of pattern recognition receptor signaling pathway
Regulates: positively regulates pattern recognition receptor signaling pathway
Child terms with annotated genes: positive regulation of toll-like receptor signaling pathway (2); positive regulation of toll-like receptor 2 signaling pathway (6); positive regulation of toll-like receptor 3 signaling pathway (4); positive regulation of toll-like receptor 4 signaling pathway (7); positive regulation of toll-like receptor 7 signaling pathway (5); positive regulation of toll-like receptor 8 signaling pathway (3); positive regulation of toll-like receptor 9 signaling pathway (13); positive regulation of nucleotide-binding domain, leucine rich repeat containing receptor signaling pathway (3); positive regulation of inflammasome-mediated signaling pathway (24); positive regulation of cGAS/STING signaling pathway (11); positive regulation of MDA-5 signaling pathway (2); positive regulation of RIG-I signaling pathway (9)
